# decreased susceptibility to alcohol-induced hepatic steatosis

Organism: Mus musculus
Source: Mouse Genome Informatics, Mammalian Phenotype annotations of single-gene genotypes

less likely than normal to develop hepatic steatosis following acute or chronic alcohol administration

Genes whose perturbation gives this phenotype (2):
- C3 (complement component 3): C3<tm1Crr>/C3<tm1Crr> PMID:17383432
- Ticam1 (TIR domain containing adaptor molecule 1): Ticam1<Lps2>/Ticam1<Lps2> PMID:18713975

Identifier: MP:0031266
Synonyms: decreased susceptibility to alcohol-induced fatty liver development; decreased susceptibility to ethanol-induced fatty liver development; decreased susceptibility to ethanol-induced hepatic steatosis; increased resistance to alcohol-induced hepatic steatosis; increased resistance to ethanol-induced hepatic steatosis; reduced susceptibility to alcohol-induced hepatic steatosis
Parent terms: is a decreased susceptibility to hepatic steatosis
